Phenotype: cell proliferation involved in heart morphogenesis
Species: Danio rerio
Database: ZFIN single-gene phenotypes, by affected structure or process
Description: The multiplication or reproduction of cells, resulting in the expansion of a cell population that contributes to the shaping of the heart.
Identifier: GO:0061323
Parent terms: is a cell population proliferation; part of heart morphogenesis
Aspect: biological process

Genes whose perturbation gives this phenotype (4):
- cacnb2a (calcium voltage-gated channel auxiliary subunit beta 2a): (decreased occurrence) WT + MO1-cacnb2a ZDB-PUB-120127-3
- grk3 (G protein-coupled receptor kinase 3): (decreased occurrence) twu34Tg + MO1-grk3 ZDB-PUB-140812-18
- mtor (mechanistic target of rapamycin kinase): (decreased occurrence) mtor<xu015Gt/xu015Gt> ZDB-PUB-110719-26
- prdm16 (PR domain containing 16): (decreased rate) WT + MO4-prdm16 ZDB-PUB-130710-1
